Organism: Homo sapiens
Source: ChEA3, Enrichr query co-occurrence library
Content: the 300 genes that most often appear with the factor in gene lists submitted for enrichment analysis

Co-occurring genes (298):
BHLHE40 EGR1 AURKB GDF15 NCOA3 DDIT4 FOS HOOK2 ATF3 MYC GATD3 ID3 ID1 JUN EGR2 TINAGL1 MELTF GADD45B PGAP3 STC2 CDKN1A ADM ALOXE3 PTP4A3 NPPC
PXDN HHAT VSIG2 EGR3 JUNB FOSB NR4A1 DUSP5 HIC1 SOX9 FOSL1 MAFB OSER1 FOXC2 FOXQ1 HEY1 COL1A1 EFNA2 SNAI1 KLF4 CEBPB VGF MXI1 ETV4 IER5L
IER2 DUSP6 BCL3 IER5 NR4A2 FGFR1 HSPB1 DDR2 CACNA1A ZFP36 SLC16A3 CCN1 CELSR1 HES5 CCND2 HMGA1 TXNIP SMIM29 NFKB2 DLX2 MSX1 GLI1 NDRG1 C1QTNF1 BCL6
CEBPD FOXC1 LOXL2 IER3 JUND S100A6 DUSP4 IGFBP3 DUSP12 NFIA REXO2 ANGPTL4 KDM6B MT2A MAFF TNFRSF12A EFNA3 NR4A3 DHRS3 DPYSL2 PHLDA1 TRIM7 TGIF1 DLEC1 ZBTB7B
VIM ID2 LGALS1 PLPPR3 CITED4 HOXB9 CREB3L1 GADD45A BHLHE41 SOX4 FST E2F2 LEF1 FOXA1 KAZALD1 PRDM1 NR1D1 CCND1 SPHK1 LFNG SOCS3 CRABP2 ZIC2 VEGFA BBC3
BTG2 LONP1 RCOR2 NR2F1 KLF10 SERPINE1 NRARP CHD6 CEBPA CSTB KLF6 EFNA1 SMAD7 GATA3 CXCR4 GADD45G EGLN3 RUNX3 FOSL2 MLF2 ICAM5 SREBF1 IRF1 CYP1B1 ONECUT2
RGS16 FZD9 PHLDA2 CDKN1C YBX2 SNAI2 TFAP2A HOOK1 GATA2 IRX3 EDN1 TBX1 EPAS1 TGFB2 THBS1 CFD TNFAIP2 NEAT1 RARA NFIX UNC5B ITM2C NGFR HEY2 PGF
FOXD1 TFAP2C MYCL SGK1 RRM2 ZFP36L1 LRIG1 WNT10A NR5A1 CD9 IFITM1 MIDN TRIB1 PRPH IRF7 ZFPM1 HYAL1 AHNAK IGFBP4 DDN CHAC1 IRX5 FADS1 KLF16 COLEC11
GBX2 FGFR3 HMOX1 CKB MDK SLC2A3 RGS2 PFKFB3 TRIB3 GPR153 CXCL10 SMAD6 LIF CTDSP2 SLCO4A1 IGFBP5 WNT11 SLC7A5 CPNE7 ISG20 NELL2 PTMA ANK1 ICAM1 MKNK2
PDGFB COL9A2 FLI1 TMEM158 MEIS1 SYT7 BATF3 PCDH1 ISG15 H1-2 RUNX1 RASD1 KIF26B NFIB EN2 EPOR CSRNP1 HIVEP2 CITED2 NFIL3 ETV5 LMNA FSCN1 MYB CCL2
TBX2 NOG KLRG1 PAX2 FZD8 G0S2 SLC7A11 CRIP2 HLX CASZ1 IFITM3 IRF2BP2 KREMEN2 EPHA2 TSC22D3 BCL11A PITX1 GLI2 PTGS2 CLU SGK3 GAPDH LTBP4 NUPR1 KLF2
MAF NPTX1 PLXDC1 DLX1 ESPN TNNT1 LGALS12 GNPDA1 UPP1 RHOB NOL3 ADAMTS1 ELF3 SLC2A1 PPARG ATOH8 EBF1 PPP1R1B PKN1 COL13A1 HMGA2 HOXC10 GPRC5A

Transcription factor: HES7 (hes family bHLH transcription factor 7)
